GO term: ATP-dependent protein disaggregase activity
Species: Rattus norvegicus
Database: Gene Ontology annotations
Description: An ATP-dependent molecular chaperone activity that mediates the solubilization of ordered protein aggregates.
Identifier: GO:0140545
Parent terms: is a ATP-dependent activity; is a protein-containing complex destabilizing activity
Aspect: molecular function
Evidence codes: ISO sequence orthology; ISS sequence or structural similarity

Genes annotated directly (2):
- Clpb (ClpB family mitochondrial disaggregase): enables, ISS; ISO
- Nsf (N-ethylmaleimide sensitive factor, vesicle fusing ATPase): enables, ISS (part of SNARE complex disassembly)

Genes annotated directly: enables, ISO (4):
- Hspa1b (heat shock protein family A (Hsp70) member 1B)
- Vps4a (vacuolar protein sorting 4 homolog A)
- Hspa1a (heat shock protein family A (Hsp70) member 1A)
- Hspa8 (heat shock protein family A (Hsp70) member 8)
